unfolded protein binding (GO:0051082)
Rattus norvegicus, miEAA, GO Annotations indirect mature

microRNAs (4):
rno-miR-1-3p rno-miR-17-5p rno-miR-378a-3p rno-miR-378a-5p
